Gene list: PMC10525272__F6
Species: Homo sapiens
Database: Harmonizome dataset PFOCR Pathway Figure Associations 2024
Description: Platelet activation pathway confirmed in the KEGG pathway analysis (Pathway Figure Optical Character Recognition, )
Study: PMC10525272
Link: https://pfocr.wikipathways.org/figures/PMC10525272__F6.html
Set type: pathway
Association: protein-pathway associations extracted from figures in published literature
Measurement: association by literature curation

Genes (12):
DAO, COMP, VASP, VWF, SNAP23, PROC, FRK, LYN, F2, SYK, RHOA, FYN
